WASL (Homo sapiens): relations recorded in curated interaction databases

WASL interacts with ABI1 (BIND/BioGRID/HPRD) [PMID 16055720, 16155590, 26344197]; ABI2 (IntAct/BioGRID) [PMID 26344197, 32296183]; ABL1 (HPRD) [PMID 16199863]; ACTA1 (IntAct) [PMID 11231575, 16531231]; ACTB (BioGRID) [PMID 34079125, 35271311]; ACTBL2 (IntAct/BioGRID) [PMID 28514442]; ACTC1 (BioGRID) [PMID 30890647]; ACTG1 (BioGRID/HPRD) [PMID 10781580, 22847007, 35271311]; ACTN4 (BioGRID) [PMID 35831314]; ACTR2 (IntAct/BioGRID/HPRD) [PMID 10781580, 11052943, 12732638, 15834156, 17092940]; ACTR3 (IntAct/DIP/BioGRID/HPRD) [PMID 10781580, 11052943, 11231575, 12732638, 16253999, 17028176 and 1 more]; APBB1 (IntAct/BioGRID/HPRD) [PMID 16055720, 24284412]; APP (BioGRID) [PMID 21832049]; ARHGAP12 (IntAct/BioGRID) [PMID 32296183, 33961781]; ARHGEF10L (BioGRID) [PMID 33961781]; ARPC1B (IntAct/BioGRID) [PMID 11943145, 15894313]; ARPC2 (IntAct/DIP) [PMID 24132237]; ARPC3 (IntAct/BioGRID) [PMID 25416956, 32296183]; ARPC4 (IntAct/BioGRID) [PMID 32296183]; ASPA (IntAct/BioGRID) [PMID 28514442]; ATG4C (IntAct/BioGRID) [PMID 28514442, 33961781]; BAIAP2 (IntAct/BioGRID) [PMID 21988832, 26496610]; BAIAP2L1 (IntAct/DIP) [PMID 22921828]; BCHE (IntAct/BioGRID) [PMID 28514442, 33961781]; BICD1 (BioGRID) [PMID 28718761].
WASL interacts with BICD2 (BioGRID) [PMID 28718761]; BIN1 (BioGRID) [PMID 25262827]; CCNF (BioGRID) [PMID 36114006]; CD44 (IntAct/HPRD) [PMID 17092940]; CDC42 (IntAct/BioGRID/HPRD) [PMID 9422512, 10724160, 10781580, 11331876, 15834156, 16293614 and 3 more]; CEP192 (IntAct) [PMID 35709258]; CFTR (IntAct) [PMID 36012204]; CIB1 (IntAct) [PMID 16582881]; CORO7 (BioGRID) [PMID 27143109]; CRK (IntAct) [PMID 15834156]; CTTN (IntAct/BioGRID/HPRD) [PMID 11830518, 12672817, 18344974]; CYFIP2 (HPRD) [PMID 16055720]; DIAPH1 (BioGRID) [PMID 35831314]; DNMBP (IntAct/DIP/BioGRID/HPRD) [PMID 14506234, 24332715]; DVL2 (BioGRID) [PMID 35831314]; DYNC1LI1 (BioGRID) [PMID 28718761]; EEF1D (IntAct) [PMID 20195357]; EGFR (IntAct/BioGRID) [PMID 24658140, 25402006, 31980649]; ELAVL1 (BioGRID) [PMID 19322201]; ENAH (HPRD) [PMID 16055720]; ERBB2 (HPRD) [PMID 17092940]; FASLG (DIP) [PMID 16595635]; FCHSD2 (BioGRID) [PMID 21988832]; FNBP1 (BioGRID) [PMID 16418535, 22939629]; FNBP1L (BIND/BioGRID/HPRD) [PMID 15260990, 16418535, 26344197].
WASL interacts with GRB2 (IntAct/BioGRID/HPRD) [PMID 10781580, 17474147, 20936779, 21706016, 25416956, 27107012 and 3 more]; GSN (IntAct/DIP/BioGRID) [PMID 16531231]; HNF4A (BIND) [PMID 14988562]; HOOK3 (BioGRID) [PMID 35831314]; HP (BioGRID) [PMID 21988832]; HRAS (BioGRID) [PMID 30639242]; HSP90AA1 (BIND/BioGRID/HPRD) [PMID 15791211]; HSP90AB1 (BIND/BioGRID) [PMID 15791211]; IPO5 (BioGRID) [PMID 21988832]; IQGAP1 (BioGRID) [PMID 24639526, 35831314]; ITCH (IntAct/BioGRID) [PMID 23414517]; ITGA2 (IntAct) [PMID 16582881]; ITGB1BP2 (IntAct/BioGRID) [PMID 23414517]; ITSN1 (IntAct/BioGRID) [PMID 11584276, 18539136]; ITSN2 (BioGRID) [PMID 22558309]; LARP1 (BioGRID) [PMID 35831314]; LCK (IntAct/BioGRID) [PMID 16293614]; LRRN2 (HPRD) [PMID 14732713]; LSM1 (BioGRID) [PMID 22939629]; MACF1 (BioGRID) [PMID 35831314]; MAP2K1 (BioGRID) [PMID 35831314]; MAP2K2 (BioGRID) [PMID 35831314]; MGAT4A (BIND) [PMID 16155590]; MYC (BIND) [PMID 12808131]; NCK1 (IntAct/DIP/BioGRID/HPRD) [PMID 11340081, 16595635, 17474147, 26496610, 26871637, 33961781].
WASL interacts with NCK2 (IntAct/BioGRID) [PMID 25416956, 26186194, 26871637, 28514442, 33961781]; NCKAP1 (HPRD) [PMID 16055720]; NCKIPSD (HPRD) [PMID 11157975]; NRAS (BioGRID) [PMID 30639242]; NTRK1 (BioGRID) [PMID 25921289]; OSTF1 (BioGRID) [PMID 32296183]; P4HA1 (BioGRID) [PMID 35271311]; P4HB (BioGRID) [PMID 35271311]; PACSIN1 (BioGRID/HPRD) [PMID 11082044, 12426380]; PACSIN2 (IntAct/BioGRID/HPRD) [PMID 11082044, 12426380, 32296183]; PACSIN3 (IntAct/BioGRID/HPRD) [PMID 11082044, 32296183]; PAK4 (IntAct) [PMID 29100370]; PFN1 (BioGRID/HPRD) [PMID 9822597, 10867004, 35271311]; PRMT2 (BioGRID) [PMID 26871637]; PRPF40A (BioGRID/HPRD) [PMID 14697212, 16055720]; PRSS21 (HPRD) [PMID 16055720]; PSTPIP1 (BioGRID) [PMID 16418535]; PTK2 (BioGRID) [PMID 35831314]; PTK6 (IntAct/BioGRID) [PMID 25416956]; PTPN2 (IntAct) [PMID 16293614]; PXN (BioGRID) [PMID 35831314]; RHOJ (IntAct/BioGRID) [PMID 25416956, 31871319, 32296183]; RHOQ (BioGRID/HPRD) [PMID 12456725]; RHOV (BioGRID) [PMID 31871319]; RIPPLY3 (IntAct) [PMID 35914814].
WASL interacts with RNF8 (IntAct/BioGRID) [PMID 21516116, 25416956, 31515488, 32296183]; ROBO4 (IntAct) [PMID 18948384]; RPL7AP66 (BioGRID) [PMID 21988832]; SDCBP (IntAct/BioGRID) [PMID 25416956, 32296183]; SH3GL3 (HPRD) [PMID 12477732]; SH3KBP1 (BioGRID) [PMID 19531213]; SH3RF1 (BioGRID) [PMID 32296183]; SKA1 (IntAct/BioGRID) [PMID 26496610]; SNX9 (IntAct/BioGRID) [PMID 18388313]; SORBS2 (IntAct/BioGRID) [PMID 32296183]; SORBS3 (IntAct/BioGRID) [PMID 16483316, 18662323]; SRC (BioGRID) [PMID 15791211]; ST13 (BioGRID) [PMID 35831314]; STAU1 (BioGRID) [PMID 36232890]; TAF1 (BIND) [PMID 12808131]; TGM2 (BioGRID) [PMID 35831314]; TIPARP (BioGRID) [PMID 35439318]; TNNT3 (IntAct/BioGRID) [PMID 23414517]; TRIM67 (BioGRID) [PMID 36215168]; TRIP10 (IntAct/BioGRID) [PMID 16418535, 20940394, 26344197, 32296183]; UBASH3A (IntAct/BioGRID) [PMID 32296183]; UBASH3B (IntAct/BioGRID) [PMID 32296183]; VASP (HPRD) [PMID 16055720]; VIPR1 (BioGRID) [PMID 10867004]; WAS (HPRD) [PMID 11052943, 16055720].
WASL interacts with WASF1 (BioGRID/HPRD) [PMID 11052943, 26344197]; WASF2 (BioGRID/HPRD) [PMID 16055720, 22939629, 26344197]; WASF3 (BioGRID) [PMID 26344197]; WIPF1 (IntAct/BioGRID/HPRD) [PMID 11331876, 12372256, 16055720, 16582881, 23414517, 25416956 and 3 more]; WIPF2 (IntAct/BioGRID/HPRD) [PMID 16055720, 22939629, 23414517, 28514442, 32296183, 33961781 and 1 more]; WIPF3 (IntAct/BioGRID) [PMID 23414517, 28514442, 33961781, 35271311]; WWOX (BioGRID) [PMID 24550385]; WWP1 (IntAct/BioGRID) [PMID 23414517]; YAP1 (BioGRID) [PMID 27684187]; YWHAG (BioGRID) [PMID 35831314]; ZNF395 (BioGRID) [PMID 21988832]; ZNF638 (BioGRID) [PMID 22939629]; ZRANB1 (BioGRID) [PMID 35944360].
WASL is in a complex with ABI1 (CORUM) [PMID 16155590]; DIAPH1 (CORUM) [PMID 24639526]; DVL2 (CORUM) [PMID 24639526]; IQGAP1 (CORUM) [PMID 24639526]; LGR4 (CORUM) [PMID 24639526]; MAP2K1 (CORUM) [PMID 24639526]; MAP2K2 (CORUM) [PMID 24639526]; PTK2 (CORUM) [PMID 24639526]; PXN (CORUM) [PMID 24639526]; RSPO3 (CORUM) [PMID 24639526].